# combined oxidative phosphorylation deficiency 56

Organism: Rattus norvegicus
Source: Alliance of Genome Resources disease annotations
Evidence codes: IEA electronic annotation

A combined oxidative phosphorylation deficiency characterized by lethargy at birth, hypotonia, developmental delay, myopathy, and ptosis that has material basis in compound heterozygous mutation in the TAMM41 gene on chromosome 3p25.

Associated genes (1):
- Tamm41 (TAM41 mitochondrial translocator assembly and maintenance homolog): implicated via orthology, IEA based on TAMM41 (Hsa)

Identifier: DOID:0070429
Synonyms: COXPD56; TAMM41-related condition
Parent terms: is a autosomal recessive disease; is a combined oxidative phosphorylation deficiency
